Organism: Homo sapiens
Source: ChEA3 tissue library, prostate
Content: genes co-expressed with the factor in samples of this tissue

Co-expressed genes (300):
TSPY12P, RBMY2HP, USP9YP13, AC007274.5, XKRYP4, XKRYP5, USP9YP19, NOX1, AC009947.2, AC007274.2, AC007322.7, DLG2, TRPC6P1, MAGEB17, DAPL1, LOC401913, FOXB2, AC016694.2, RP11-427G18.1, RBMY2AP, OFD1P10Y, RP11-80F22.8, OFD1P9Y, PPP1R12BP1, TPPP3,
AC009947.5, MMP20, XKRYP6, TRBV21OR9-2, GDPD1, FGF7P2, XKRX, KRT8P41, CTD-2521M24.13, SLC5A12, FPR3, OR7E89P, RP11-790I12.6, H2AP, RFTN1P1, RP11-96J19.4, ELOCP17, UGT2B25P, XKRYP3, ETV4, RBMY2JP, DDHD2, PPP1R12BP2, PDE3A, CRYBA4,
TRGJP2, USP9YP17, PIK3C3, WFDC5, KISS1R, PLPP5, IL9R, TRBV26OR9-2, HPSE2, LAMP5, OFD1P11Y, F5, RP1-127L4.10, TMEM45B, RP11-115N12.1, RBMY2YP, WDR13, TBC1D3, AC000041.10, IFI27, ISX, ADGRF5, PDE8B, SGCD, RP6-24A23.6,
FBP1, OFD1P12Y, INSIG2, BBS4, AC006033.22, RP11-665E10.5, H2AC25, SPIN4, RP11-704M14.2, HACD2, ERLIN2, H2AC9P, DEFB132, FAXDC2, REREP2Y, GLO1, CRYM, SLPI, CHST2, TRIQK, SPRY4, RP11-618I10.3, UGT2B28, RPS4Y1, IGFBP2,
ANO3, UGT2B11, LAS1L, EGF, CDY14P, CDY23P, PRSS3P4, RP1-261G23.4, UGT2B24P, SYTL5, P2RY1, ELOCP24, EGLN3, FGF12, SLCO1C1, ELOCP11, ELOCP16, ZNF385B, CDY12P, CDY13P, POLR2M, HSFY7P, HSFY8P, TRGV7, LYPD6,
SLC5A1, FRS3, PRYP3, PLPBP, ERAS, SOX21, USP9YP11, SMIM3, IRS4, OR7E90P, TNFRSF11A, RP1-207H1.2, SCGB2A1, RP13-347D8.1, DIRAS2, RP11-49C9.2, INPP5K, ALK, TRGV5P, UBE2E1, CYP4F23P, ZNF30, CA12, XPO6, HSFY6P,
PRAC1, RP11-665E10.1, TRBVB, MAP9, RAP2CP1, IGLVIVOR22-1, GDF7, TMX4, ASH2L, EML1, ENOX1, GCGR, ZNF861P, RPSAP20, OR4K8P, TMSB4Y, SAXO2, BST2, PFN2, RP11-388G3.1, NAP1L5, TNFSF10, KIF26A, HNRNPA1P27, RBMY1F,
CAPRIN2, PEX6, TEKT5, AC007387.2, PRR18, ARF4P3, FN1, AC093850.1, RP11-677M14.5, AK3, MTCO1P9, WDR45B, NUP58, SPIN3, ST8SIA2, FGF7P1, GOLGA6L16P, TMTC4, USP9YP26, FRG2IP, FRG2DP, SPACA4, RP11-146F11.4, TMEM123, RBMY2CP,
RBMY2DP, FAM174B, UST, CORO2A, LGALSL, CADPS2, BRF2, ATP2C1, KLK14, CDY15P, VAV1, NFYB, TLCD5, SNRPGP17, DZIP1, RP11-388K12.3, CYP4F12, BARX1, MTND2P33, CYP39A1, RP11-848P1.7, RP13-766D20.1, TWIST1, HIF1A, MGAT5,
CXADR, TRBV26, PRY2, TRBV20OR9-2, LRRC75B, BHLHE41, HERC6, SCNN1B, SNX16, DASS-161H22.6, RP11-6L6.2, OAS1, RBM3, NME3, SLC45A2, SULT4A1, COL9A2, CTC-458A3.1, PRKY, OR4K7P, BRSK2, PLAT, CTB-16J4.1, RPL39P40, AC007967.3,
RBMY2WP, PLCXD3, GNB4, RTL5, CH507-9B2.3, MSN, NSD3, B3GALNT1, OR5BA1P, MAPK8IP2, RP1-149A16.16, TMEM38A, LONRF2P1, ISG15, RFPL4AP6, GNRH2, FRG2GP, KLC4, CDON, PPM1L, CDX2, PLOD1, EML6, PCMTD2, ZSCAN1,
OFD1P6Y, LRRC63, ELOCP15, ELOCP8, RP11-131M6.1, RP11-65J3.6, RFPL2, COX11, DOK4, RP11-734C14.2, C22orf42, USP18, TRGV6, ZNF792, FAM13A, SH3GLB2, FAM219A, LTB4R, NUP210L, RP11-505O17.1, COX5BP6, TBKBP1, EPB41L4B, USP9YP12, USP9YP30

Transcription factor: NR0B1 (nuclear receptor subfamily 0 group B member 1)
